Organism: Mus musculus
Source: Alliance of Genome Resources disease annotations
Evidence codes: IEA electronic annotation

Associated genes (25):
- Ager (advanced glycosylation end product-specific receptor): marker via orthology, IEA based on Ager (Rno)
- Casp3 (caspase 3): marker via orthology, IEA based on Casp3 (Rno)
- Cav1 (caveolin 1, caveolae protein): marker via orthology, IEA based on Cav1 (Rno)
- Cav2 (caveolin 2): marker via orthology, IEA based on Cav2 (Rno)
- Ccl2 (C-C motif chemokine ligand 2): marker via orthology, IEA based on Ccl2 (Rno)
- Cd28 (CD28 antigen): implicated via orthology, IEA based on Cd28 (Rno)
- Cd40 (CD40 antigen): implicated via orthology, IEA based on Cd40 (Rno)
- Fgl2 (fibrinogen-like protein 2): marker via orthology, IEA based on Fgl2 (Rno)
- Foxp3 (forkhead box P3): marker via orthology, IEA based on Foxp3 (Rno)
- Grk2 (G protein-coupled receptor kinase 2): marker via orthology, IEA based on Grk2 (Rno)
- Hamp (hepcidin antimicrobial peptide): marker via orthology, IEA based on Hamp (Rno)
- Hamp2 (hepcidin antimicrobial peptide 2): marker via orthology, IEA based on Hamp (Rno)
- Hmgb1 (high mobility group box 1): marker via orthology, IEA based on Hmgb1 (Rno)
- Hspa5 (heat shock protein family A (Hsp70) member 5): marker via orthology, IEA based on Hspa5 (Rno)
- Icam1 (intercellular adhesion molecule 1): marker via orthology, IEA based on Icam1 (Rno)
- Il10 (interleukin 10): marker via orthology, IEA based on Il10 (Rno)
- Il13 (interleukin 13): implicated via orthology, IEA based on Il13 (Rno)
- Il6 (interleukin 6): implicated via orthology, IEA based on Il6 (Rno)
- Kcna5 (potassium voltage-gated channel, shaker-related subfamily, member 5): marker via orthology, IEA based on Kcna5 (Rno)
- Myh6 (myosin, heavy polypeptide 6, cardiac muscle, alpha): implicated via orthology, IEA based on MYH6 (Hsa)
- Pparg (peroxisome proliferator activated receptor gamma): marker via orthology, IEA based on Pparg (Rno)
- Reg3b (regenerating islet-derived 3 beta): marker via orthology, IEA based on Reg3b (Rno)
- Rorc (RAR-related orphan receptor gamma): marker via orthology, IEA based on Rorc (Rno)
- Rps6 (ribosomal protein S6): implicated via orthology, IEA based on Rps6 (Rno)
- Sirt1 (sirtuin 1): marker via orthology, IEA based on Sirt1 (Rno)

Disease: autoimmune myocarditis
An autoimmune disease of cardiovascular system that is characterized by inflammation of the heart muscle.
Identifier: DOID:0080767
Parent terms: is a autoimmune disease of cardiovascular system; is a myocarditis
